Organism: Homo sapiens
Source: Enrichr library Rummagene kinases
Set type: gene sets mined from supplementary tables of open-access papers
Resource: https://rummagene.com/

Genes (54):
- RPL10L (ribosomal protein L10 like)
- MYL11 (myosin light chain 11)
- THBS1 (thrombospondin 1)
- MAP2K2 (mitogen-activated protein kinase kinase 2)
- WIF1 (Wnt inhibitory factor 1)
- AP1M2 (adaptor related protein complex 1 subunit mu 2)
- IFNA17 (interferon alpha 17)
- PLPP1 (phospholipid phosphatase 1)
- IFNLR1 (interferon lambda receptor 1)
- ARHGAP35 (Rho GTPase activating protein 35)
- HSP90AB3P (heat shock protein 90 alpha family class B member 3, pseudogene)
- ATP2B4 (ATPase plasma membrane Ca2+ transporting 4)
- FADD (Fas associated via death domain)
- IFNA13 (interferon alpha 13)
- PRKACA (protein kinase cAMP-activated catalytic subunit alpha)
- UQCRC2 (ubiquinol-cytochrome c reductase core protein 2)
- MAPK7 (mitogen-activated protein kinase 7)
- IFNA8 (interferon alpha 8)
- IFNA1 (interferon alpha 1)
- UBE2D3 (ubiquitin conjugating enzyme E2 D3)
- OR4C15 (olfactory receptor family 4 subfamily C member 15)
- DNAL4 (dynein axonemal light chain 4)
- GNAI3 (G protein subunit alpha i3)
- TK1 (thymidine kinase 1)
- IFNA10 (interferon alpha 10)
- IFNA21 (interferon alpha 21)
- PIK3CG (phosphatidylinositol-4,5-bisphosphate 3-kinase catalytic subunit gamma)
- ITK (IL2 inducible T cell kinase)
- GSK3B (glycogen synthase kinase 3 beta)
- MAPK3 (mitogen-activated protein kinase 3)
- IFNA5 (interferon alpha 5)
- PAICS (phosphoribosylaminoimidazole carboxylase and phosphoribosylaminoimidazolesuccinocarboxamide synthase)
- HSP90AB1 (heat shock protein 90 alpha family class B member 1)
- EFNB3 (ephrin B3)
- SNRPE (small nuclear ribonucleoprotein polypeptide E)
- CXCR3 (C-X-C motif chemokine receptor 3)
- MTNR1A (melatonin receptor 1A)
- PIK3R1 (phosphoinositide-3-kinase regulatory subunit 1)
- IFNA6 (interferon alpha 6)
- IFNA16 (interferon alpha 16)
- PIK3R2 (phosphoinositide-3-kinase regulatory subunit 2)
- ANAPC4 (anaphase promoting complex subunit 4)
- IFNA7 (interferon alpha 7)
- CAV2 (caveolin 2)
- RPS6KA1 (ribosomal protein S6 kinase A1)
- CSF3R (colony stimulating factor 3 receptor)
- LIMK1 (LIM domain kinase 1)
- GUCY1B1 (guanylate cyclase 1 soluble subunit beta 1)
- IFNA4 (interferon alpha 4)
- IFNA2 (interferon alpha 2)
- MAP2K1 (mitogen-activated protein kinase kinase 1)
- IFNA14 (interferon alpha 14)
- CDC42 (cell division cycle 42)
- IL6 (interleukin 6)

Gene set: PMC10119310-41598 2023 33059 MOESM4 ESM.xlsx-KEGG-geneset-TBK1 TBK1
Study: PMC10119310
